biliary tract cancer
Homo sapiens, Harmonizome dataset DISEASES Text-mining Gene-Disease Association Evidence Scores

A gastrointestinal system cancer that results_in malignant growth located_in the gallbladder or located_in the bile duct. (Human Disease Ontology, DOID_4607)

Set type: disease
Association: gene-disease associations from automated text-mining of biomedical literature
Measurement: association by text-mining

Genes (667):
KRT7, TP53, PPFIBP2, AFP, KRAS, MUC1, NRAS, HRAS, MUC2, KRT20, MUC5B, ZNF135, KRT19, ALPG, ALPP, ALPL, PDPN, CDH1, PTGS2, ERBB2, S100P, BTC, MUC4, EGFR, CLTC,
PCNA, GPC3, LAPTM4B, AKT1, CCND1, MUC6, SMUG1, SHC3, CDKN2A, PTPRE, CDX2, PROM1, BAX, MET, ALB, TMEM11, MMP7, VEGFC, MMP9, SMAD4, KRT8, CLEC3A, CLEC2B, CASP3, S100A4,
ABCB4, IL6, ROS1, CLEC10A, GGT2P, MLH1, EBAG9, ANXA8L1, ASPH, FHIT, BIRC5, CD44, MMP2, IDH1, NCAM1, PGRMC1, CYP1A1, EPCAM, HDGF, GOPC, NR1H4, CDH2, METAP2, MTOR, TFF1,
OSBPL7, IDH2, STAT3, GOT1, PTEN, RASSF1, NEK8, GGT1, GOT2, BICC1, OGG1, MBD2, SLC29A1, SPATA20, SHC2, TGFBR2, CD24, VEGFA, FSCN1, FBN2, NMT1, FSCN3, EZH2, S100A9, DPYD,
CCKAR, RRM1, TDRD5, FSCN2, SHTN1, DCAF12, CHGA, F2, TMC5, CD34, BMI1, TIMP2, CCK, RUNX3, SYP, GLI1, TYMS, CTNNB1, ANXA5, CDKN1B, SCAMP1, DAPK1, MAGEH1, ABCC3, CTSL,
NEK7, H1-3, ABCG2, NLK, BCL2L1, CTSF, INF2, MIR21, SDCBP2, ROBO1, ZSCAN18, TNFSF10, SFN, FASLG, NOTCH1, ASXL1, PSCA, GLIPR2, AHR, MSH2, NEK2, MDM2, TYMP, NIPSNAP2, SAV1,
ANXA8, ABCB1, ABCC2, PIK3CA, L1CAM, RECK, BLVRB, ABCG8, LZIC, TOB2, MSLN, RNF17, TFF2, CYP1A2, MKI67, HOXB7, CDH3, OSBPL8, RPSA, INTS9, SST, TGFB1, PCCA, CALM3, CALM2,
DNAH1, CASP8, SLC7A5, CALM1, NAE1, FAR2, PTHLH, CKS2, HES1, LGALS3, COX6CP4, SLC22A1, RNGTT, RASGEF1A, CCT6A, C19orf48P, DCK, OSBP2, RHOC, GNAT3, CHFR, SERPINB5, PDCD4, TERT, ENO2,
NCAM2, SMYD3, RABGAP1L, RAC1, APP, PLAU, NKX2-1, HHAT, BCL2, BUD23, HGF, PBK, ZEB1, ABCC1, XIAP, IGF2, MGAT5, MARCKS, TIMP3, ASMT, CES1, FXYD6, TNC, OPCML, PER1,
GSTM1, WNT2, ANXA4, VHL, PDIA2, HIF1A, LGALS1, NPY1R, CLDN4, H3-7, PRKAR2B, GPR17, SDC1, AMBRA1, H3-3B, TFPI2, H3-3A, LRPAP1, PSMC6, CDKN1A, AQP1, ERBIN, GSTA3, CDK4, GSTA2,
GSTA4, CDAN1, UBE2M, PARP1, CDH17, SFRP1, GSTA1, EIF2AK3, F2RL1, GNAS, NTM, RAC3, CASP9, MDK, SLC2A1, CELA1, CCN2, CHD5, TDRD1, NOTCH2, SPRR2A, MTDH, NOTCH2NLA, EZR, TACC3,
CXXC1, NAT1, CELA3B, CCNB1, PLK1, AANAT, ERRFI1, WNT3, APEX1, DNMT3B, TNF, MUC7, BSG, PLCE1, CEACAM6, IL12A, KIF18A, AHCYL1, CIP2A, EPHA7, WWOX, RPLP2, MAP3K2, ERBB3, ABCB11,
UBA3, SLC7A6, ST3GAL4, MT1M, TWIST1, TSPAN2, GSTP1, SHH, MGAT4B, ARHGEF11, GSTO1, ANXA3, RAD51AP1, PPY, ANXA1, ANXA2, CXCL12, PSMD10, IL32, MIR95, CCT2, S1PR2, CRP, RB1, WDR1,
PRKAR1A, AKAP3, REEP5, PER2, HPCAL1, HPSE, PKM, CXCL3, ITIH1, CDK10, EIF3A, UPRT, DEPDC1, FGFR2, FCGBP, PDIA3, MIR221, SMO, FHL1, FGFR4, NEUROG1, SEC23A, XRCC1, CDH13, WTAP,
TFF3, PDGFD, AGR2, ANKRD11, ANXA10, FGGY, CYP2A6, PLK2, CD82, ZHX2, MGAT4A, CCL15, CXCR4, CHST4, PTCH1, SEMG1, EIF4EBP1, CKAP4, CCKBR, CDK2, PTH, CAPG, LOXL2, S100A10, SLC38A1,
MMP14, CTSH, ORM2, FUT3, ERCC1, ESR1, ITGA3, PPIG, YAP1, FOXM1, BIRC3, JUN, SOX4, IL2, HDAC9, PGAM1, STOML2, IRX6, AGR3, MUTYH, KRT9, MTNR1A, MIB1, KIF20A, NFE2L2,
CDK6, PCBP1, COPS5, TNFRSF10A, PATJ, SUZ12, SCTR, HBA2, TEP1, MUC16, BBC3, GOLM1, CHRM2, ACVR1C, MPIG6B, MAPK13, MIR146A, PGR, EPHA2, SRC, IGF1R, PSME3, FKBP9, MMP1, GRN,
NUF2, FBXO8, ENPP3, FKBP7, CASP4, PER3, FTH1, FTL, HOXA1, ID4, GPS1, LYVE1, SCRT1, VSIG4, ABCC11, USP14, SPP1, MUC13, GPRC5A, CEACAM8, FGFBP1, ERP29, MSI1, ITGA2, DNMT1,
HTATIP2, ST3GAL3, CCN5, PEBP1, BCL10, FKBP3, OVGP1, TSPAN1, MAPK3, SCG3, PTER, EIF4E, HOXA2, MAL2, EREG, FKBP6, OSBP, LIPA, PTGES, CFLAR, KLB, KRT17, GDF9, MCAM, MTA1,
IRX3, GBA1, ENO1, CLDN10, SLC5A7, SLC5A5, ELOB, KIF2C, NUDT1, GPR55, RAB11A, PXN, HPGD, PMEL, CKS1B, EPS8, EFNB2, TARP, PDLIM7, MALT1, FGF4, MTSS1, LHB, PEG10, TSG101,
PRKACB, C2, GDI2, MITF, REG4, SALL4, PLK3, CEACAM1, CDC6, ARID1A, ROBO2, MAP3K8, PLAGL2, S100A6, MLANA, MGAT3, DROSHA, GIPC1, ELAVL1, MYOG, SEMA3B, ADGRE5, TSC2, CTSD, DCT,
TSC1, CD33, MYOD1, DDX53, KRT5, CLIC1, ZFX, FLNA, CCNB2, UBE2C, ST6GAL1, ZMYND10, ACTA1, CUTA, CD1C, CGB7, HSPA8, CGB5, LMAN1, CD86, CYP4V2, MIXL1, PLAAT4, TBX1, HCCS,
GSTO2, CDO1, TNFRSF9, DLK1, NTHL1, FOXP3, CHRM3, TCF4, RCC1, CYP27A1, MARS1, CALB2, AMY2A, BMPR1A, NCOA1, MCM2, FOXL1, FXYD3, HMGA1, CTSZ, S1PR1, UGT2B11, SLC43A2, MAGEA3, CLDN18,
ARG1, BMX, CDKN1C, RPS6KB2, SRR, SSTR1, ETS1, CXCL5, UGT2B4, FFAR2, WARS1, FABP5, TYK2, RERE, CA10, TMPRSS13, HOMER1, PNLIP, ANKK1, MCM7, TRO, PITX1, NR1H2, APOB, SCN10A,
RGMB, ALDH1A3, COX5A, WAPL, TRIM37, LIN9, BGN, KIT, TPH1, LYZ, CAPNS1, MIR214, NDRG2, ESPN, CDKN2B, PCYT1A, SKP2, CYP7A1, CGB3, CGB8, TMPRSS4, DICER1, ANTXR1, PAK4, NECTIN2,
MIR22, CHPF, ESR2, TYRO3, SDHB, UHRF1, XPC, CD9, ODC1, TNFRSF6B, GGH, CEACAM5, NGF, DLC1, EHF, TAP1, FAXDC2, TTR, PTK7, MAGEC1, HDAC1, MACC1, GLUD1, DYNC1H1, RAB1A,
CALR, IVL, LAMC2, SELE, CLDN11, SSTR4, LRBA, CAV1, BTNL2, CD151, DLL4, ADAM17, ARHGDIA, DEFB1, IGF2BP3, RNF43, HNRNPK
